# 3-Phenoxybenzyl alcohol

Organism: Homo sapiens
Source: DSigDB
Evidence: PubChem bioassay activity

Targets (1):
- ESR1 (estrogen receptor 1): Potency 30.6379 uM; Potency 49.2994 uM; Potency 54.9544 uM; Ratio Potency (uM) 57.1044 uM
